Organism: Aspergillus nidulans FGSC A4
Source: Gene Ontology annotations
Aspect: biological process
Evidence codes: IBA biological aspect of ancestor; IEA electronic annotation; IMP mutant phenotype

Genes annotated directly (4):
- ssdA (mRNA-binding translational repressor SSD1): involved in, IEA
- ANIA_04965 (CCR4-NOT core subunit CDC39): involved in, IEA
- ANIA_00974 (uncharacterized protein): acts upstream of or within, IMP PMID:8508770
- cpcB (guanine nucleotide-binding protein subunit beta): involved in, IEA

Genes annotated directly: involved in, IBA (7):
ANIA_02751, ANIA_04125, ANIA_09123, ANIA_09338, ANIA_09469, dhh1, rpl16a

Further genes annotated to more specific terms (6):
- ANIA_06228 (uncharacterized protein)
- ANIA_07321 (protein hriA)
- skpA (SCF ubiquitin ligase subunit skpA)
- cpcC (serine/threonine-protein kinase gcn2)
- ANIA_06067
- ded1

GO term: negative regulation of translation
Any process that stops, prevents, or reduces the frequency, rate or extent of the chemical reactions and pathways resulting in the formation of proteins by the translation of mRNA or circRNA.
Identifier: GO:0017148
Synonyms: down regulation of protein biosynthetic process; down-regulation of protein biosynthetic process; downregulation of protein biosynthetic process; negative regulation of protein anabolism; negative regulation of protein biosynthesis; negative regulation of protein biosynthetic process
Parent terms: is a regulation of translation; is a negative regulation of gene expression; is a negative regulation of protein metabolic process
Regulates: negatively regulates translation
Child terms with annotated genes: negative regulation of translation in response to stress (1); negative regulation of translational elongation (1); negative regulation of translational initiation (5); negative regulation of cytoplasmic translation (2)
